Organism: Homo sapiens
Source: Enrichr library ChEA 2022
Set type: target genes near binding peaks of a transcription factor in ChIP experiments
Resource: https://maayanlab.cloud/chea3/

Genes (654):
CBFA2T3, GNB1, UBE2O, IRS4, SLC44A2, RAB3IL1, GADD45A, FUBP3, TRIM58, BCDIN3D, PTTG1IP, APEX2, DCLRE1B, MAP1LC3B2, IVNS1ABP, PPOX, WSCD2, PICALM, DLC1, DHH, SPMIP8, NAF1, PRKAB1, ZNF622, DAGLB,
STRN3, DAPP1, LRRC10, ICAM2, KIF26A, OR52A1, CPOX, PPAN, NUP153, SFRP5, MYO1C, LONRF2, ITSN2, ZNF683, SLC12A7, MAP1B, RBM19, CREB3L2, ASAH1, TRAF4, ODF1, MPHOSPH9, FAM20B, YWHAQ, ZNF148,
ZCCHC7, SLAMF6, SPATA16, SSR3, EDARADD, ST8SIA6, LEF1, BCOR, CHPT1, PDZK1IP1, COX7C, GABRG3, CYP11A1, RRAGC, MAF, FLT1, SLC20A1, UCHL5, KEL, FOXO3, SPI1, FURIN, EIF2S2, VPS13D, PID1,
TOR1B, MYD88, FOXN1, GPR146, ADIPOR1, LIPA, OXTR, USP9X, SLC32A1, TEC, NFE2, OR10V1, SCN10A, TNFAIP8, CMPK2, GUCA1B, ELF3, MAPK13, AQP1, PPP1R15A, SLC1A4, HEMGN, ZNF77, EPM2AIP1, HDAC11,
INSIG1, MLXIPL, INO80C, MBOAT1, KIF13A, GALNT2, NPPA, SETD3, TAL1, DOK2, DHX35, CD83, SLC22A23, ARL15, ARID1A, SLC7A11, ZBTB38, BNIP3L, ACVR1, VAV2, LBR, PISD, HES1, NR2F2, TMEM120B,
ATP6V1F, ATG4C, CORO1C, DEDD2, HPS1, NOS3, EEF1A1, RPAP1, PTK2B, PIK3R1, WEE1, HAPLN2, SH2B3, XPR1, CDC5L, KLF4, TTC39A, CA1, GPR37L1, CAPZA2, PIGM, GC, VAV3, RANBP9, CR1L,
RINL, EGFL8, SH2D4B, MAN2A2, CLK3, TNRC6B, CREBBP, GOLGA4, TRPA1, RHOG, UNC5A, TBC1D2, IL10, VILL, CPEB4, SLC5A3, CTR9, KLC2, VWCE, ALDH7A1, SIGLEC12, ZFP36L2, TFRC, HPCAL4, CAP1,
ROPN1L, AMPD3, DOCK9, SLC25A42, CYTL1, ACE2, RHOH, SPN, ATP8B2, TSPAN33, KIF2A, MYLIP, BLVRB, CDH22, ZNF696, SOX7, LCOR, SNX11, FAM117A, ATP2B4, CERKL, LYL1, OPA1, ARRDC2, STK11,
MOCOS, MTSS1, MED13L, ARID3A, HPSE2, JARID2, STXBP5, BPTF, ITPR1, RBM38, BCAR3, CSF2, SMAD6, GP6, HIVEP1, FKBPL, ZFPM2, TNPO1, SLCO2B1, TBC1D22B, REXO1, TUBB1, SAMD4A, COL9A1, EPB41,
CLUL1, MEX3B, EPAS1, RHOT1, CCND3, UBR3, TSHZ2, SNX22, SEC22C, DNAJC6, DEGS1, SLC40A1, CALML3, NCOA4, SLC45A1, UTRN, ARHGAP28, BIRC2, SLC45A3, HTRA2, IL13, SH3GL1, FAM32A, PLEKHG6, NSMCE2,
IL18BP, OAZ1, NNMT, MAPKAPK2, ACHE, SKAP1, AGPAT4, CLDN23, TMEM9, GAPVD1, TFR2, RTN4, EFHC2, MICAL2, SPTAN1, PRR5, NFATC2, MPZL1, RAPGEF5, LRP2, CCDC12, ADAMTS14, PITX1, PARD6B, PIM1,
COL18A1, CNTNAP1, CRTC1, DNAI2, ST3GAL2, ASB1, CYP3A5, SULT2A1, PTPRF, ALKBH7, FAM110A, HMGCS1, CLN8, B3GNT2, DHCR24, DYRK3, PTPRJ, PPFIA4, SH3PXD2A, COMMD7, TANC1, ERMAP, SEC14L1, CD58, TUBA1B,
PIGV, AQP8, SPDEF, CHST2, HINT1, ARHGAP12, NDUFV2, MRAP2, PSAP, LGI2, FAM171A1, TRIM63, DHX9, TNIP1, USP6NL, SYDE2, RUNX1, TFAP2B, CMIP, ACTB, DDIT4, TRPC4, TTLL7, ERMN, UACA,
C1GALT1, GLB1, DNAJB8, HMBS, PIGC, FPR3, FOS, NPPB, PYCR2, INMT, DUS3L, VRK1, ZDHHC7, ZNF670, TANK, DNAJB6, RAP1GAP, PDCD6IP, FBXW2, LRRC7, SLC14A1, UCP3, LEPROT, ELF4, ABCF3,
TTLL12, KLF9, WNK4, TUBA1C, RHOBTB3, ZNF703, CARTPT, KCNG3, ZFAT, KCNQ4, DTL, NQO2, AHDC1, CEBPE, DDX27, RELN, SLC25A37, FIGNL1, SYF2, SDK2, SPOCD1, PNPLA6, CYB561, JUNB, RAI14,
KRT19, CDC42EP4, ZNF445, MAFK, SYPL1, KIF3B, ARL5A, ACTBL2, DAB2, CLCN3, CHST6, GDF15, RERE, AP1M1, ANKRD55, MYH10, PSEN2, CUX1, UBR5, FAM76B, GMPR, SLC30A10, ACSL6, RNF170, MAN1A1,
EXOC6B, CLIP1, COL23A1, TBL2, SORD, ABCC5, CD59, LAPTM5, CYLD, CCDC88B, IER5, FGFR3, TXNDC2, LIPC, CXXC5, HNRNPF, SLC6A19, BSG, FSD2, SLC29A1, TRIM67, HK1, ABCB11, SATB2, NLK,
KIAA0513, UBAC1, ERC1, AMHR2, SGMS1, DDR1, MYT1, SLC27A5, RIC3, IL1R1, TAS2R41, PLEKHA7, DPF1, NEK8, SPRY1, HEXIM1, SERPINH1, RPP25, LMO2, SPRR2A, GLUL, BSDC1, RNF130, ARL6IP1, YPEL4,
IQGAP2, DMAP1, COX4I2, CPSF1, GFI1B, KLF1, MEF2D, PRKAR2B, RFX1, GATA5, PYY, FLVCR1, ABCC4, ANK1, CTSB, KIAA1614, CACNA1I, RCSD1, UBE2V1, KCNH2, GPN2, IDH2, NAPEPLD, MARK3, PPP1R14C,
MTHFR, SNAI3, PKP1, RSAD2, KNCN, NOX5, STIM1, SIRAL2, SLFN14, NHSL3, EPHB4, KRT2, COL27A1, SNX27, UBE2H, FDPS, CMBL, FKBP8, SLC2A1, EXOSC9, ETV3, IPO8, NRF1, SLC7A5, MAD2L1BP,
HERC1, AHI1, OTUD3, MRPL27, ZFPM1, TNFRSF1B, FTH1, SCGB1A1, TGM1, ETFA, ZC3HAV1, IL33R, CLEC16A, BDH1, NUP43, EPHA2, RNF187, MYO3B, ACVRL1, FGF5, MID1, PDXK, EPB41L1, RAC2, ACKR5,
TMC5, SYT10, GATA6, TSPAN1, SHANK2, ABCB10, DNAH9, EMILIN2, F11R, FZD1, HHEX, TFDP2, ZMAT4, TLK1, SLC7A8, SMAD3, SAE1, IFITM3, CSF3, ABCA7, GJC2, SAMSN1, ASTN2, THUMPD1, NUDT3,
EHBP1L1, TUT1, PHLDA1, ANPEP, HMGN2, LRRN2, DNAJB2, MYL4, VSTM2L, ZMYND8, MYH9, LRFN2, ZNF669, ECE1, RNF182, LBH, LIMD2, ST6GAL1, TSPAN7, DAB1, FABP6, CRIP1, SH3BP5, HLX, STH,
ST3GAL1, MYO18A, PCSK7, RYR1, TGM2, SACK1A, HSPG2, TMEM135, CALM2, ZFYVE28, COL1A1, NARF, FER1L6, LARP1, IQSEC1, HLTF, TMBIM1, OTUB1, ADAM19, C2CD2, TESC, SLC6A9, NT5DC4, CDC42EP1, DCHS2,
UROD, THOC2, TNIK, CHST11, PRDM7, SAMM50, ORAI2, KSR1, KCNK1, SORBS1, GOLIM4, PNMT, CYP3A43, PLLP, TMCC2, CAV2, GLP1R, BTG2, INPP5D, SIGLEC6, GATA1, ROR2, TSPAN32, OSBPL6, TBC1D24,
RNF217, YIF1B, ANKRD27, MYO1D, FBLN2, CDT1, RASSF10, RXRA, TNFAIP3, DHRS13, ZNF709, HS3ST3A1, WDR88, FYN, TMEM107, TMEM14B, NKAIN1, SLC4A1, BCL7B, FOSL2, HEPHL1, OXNAD1, G6PC2, UNC13D, GPR137,
FADS3, CCM2, LTBP1, TCP11L2

Gene set: GATA1 19941826 ChIP-Seq K562 Human
Study: PMID:19941826
